# MP_IMPAIRED_OLFACTION

Organism: Mus musculus
Source: MSigDB 2026.2.Mm, Mammalian Phenotype Ontology

reduced ability to detect odors

Members (29):
Gfy, H2bc21, Magel2, Bbs1, Atp6v0a4, Carns1, Pten, Npc1, Adh7, Olfm1, Chrna7, Csf1r, Slc18a2, Gjb4, Ttc8, Cetn2, Prune2, Taar4, Arb2a, Mettl3, Apoe, Slc24a4, Adcy3, Tert, Nlgn3,
Ptprs, Snca, Chd7, Nxnl2

Exact source: MP:0008544
